SRL
Homo sapiens, miEAA, NPInter mature

microRNAs (3):
- hsa-miR-1253
- hsa-miR-185-3p
- hsa-miR-4306
